Organism: Homo sapiens
Source: miEAA, GO Annotations indirect mature

microRNAs (98):
- hsa-miR-6086
- hsa-miR-4793-3p
- hsa-miR-215-5p
- hsa-miR-548bb-5p
- hsa-miR-660-3p
- hsa-miR-192-5p
- hsa-miR-548o-5p
- hsa-miR-3155b
- hsa-miR-548j-5p
- hsa-miR-4779
- hsa-miR-548ad-5p
- hsa-miR-548a-5p
- hsa-miR-548as-5p
- hsa-miR-222-3p
- hsa-miR-500a-3p
- hsa-miR-939-3p
- hsa-miR-16-5p
- hsa-miR-615-3p
- hsa-miR-221-3p
- hsa-miR-548am-5p
- hsa-miR-25-3p
- hsa-miR-4437
- hsa-miR-6841-3p
- hsa-miR-6807-5p
- hsa-miR-3665
- hsa-miR-25-5p
- hsa-miR-6516-5p
- hsa-miR-3689d
- hsa-miR-548aq-5p
- hsa-miR-6851-5p
- hsa-miR-658
- hsa-miR-4695-5p
- hsa-miR-7703
- hsa-miR-124-3p
- hsa-miR-6830-5p
- hsa-miR-377-5p
- hsa-miR-1247-3p
- hsa-miR-34b-3p
- hsa-miR-4534
- hsa-miR-4497
- hsa-miR-8082
- hsa-miR-548au-5p
- hsa-miR-548b-5p
- hsa-miR-3134
- hsa-miR-3614-5p
- hsa-miR-6880-5p
- hsa-miR-6852-5p
- hsa-miR-1915-5p
- hsa-miR-186-5p
- hsa-miR-4772-5p
- hsa-miR-4674
- hsa-miR-6742-3p
- hsa-miR-548c-5p
- hsa-miR-4266
- hsa-miR-548ae-5p
- hsa-miR-367-3p
- hsa-miR-1343-3p
- hsa-let-7b-5p
- hsa-miR-4786-3p
- hsa-miR-548ap-5p
- hsa-miR-376a-5p
- hsa-miR-548y
- hsa-miR-671-5p
- hsa-miR-3155a
- hsa-miR-559
- hsa-miR-548ay-5p
- hsa-miR-6836-3p
- hsa-miR-6499-3p
- hsa-miR-92b-3p
- hsa-miR-5700
- hsa-miR-548h-5p
- hsa-miR-1227-3p
- hsa-miR-92a-3p
- hsa-miR-363-3p
- hsa-miR-3152-5p
- hsa-miR-548w
- hsa-miR-548ak
- hsa-miR-548d-5p
- hsa-miR-4252
- hsa-miR-548ab
- hsa-miR-657
- hsa-miR-6134
- hsa-miR-767-5p
- hsa-miR-484
- hsa-miR-7847-3p
- hsa-miR-548ar-5p
- hsa-miR-548i
- hsa-miR-502-5p
- hsa-miR-32-5p
- hsa-miR-26b-5p
- hsa-miR-561-5p
- hsa-miR-6783-3p
- hsa-miR-5193
- hsa-miR-15b-5p
- hsa-miR-376c-3p
- hsa-miR-455-3p
- hsa-miR-6500-3p
- hsa-miR-378g

microRNA set: 5-phosphoribose 1-diphosphate biosynthetic process (GO:0006015)
